MIR138-1 (Homo sapiens): relations recorded in curated interaction databases

MIR138-1 interacts with ADARB1 (BioGRID) [PMID 28431233]; ATF1 (BioGRID) [PMID 28431233]; C1QBP (BioGRID) [PMID 28431233]; CPSF1 (BioGRID) [PMID 28431233]; DARS1 (BioGRID) [PMID 28431233]; DDX1 (BioGRID) [PMID 28431233]; DDX21 (BioGRID) [PMID 28431233]; DDX3X (BioGRID) [PMID 28431233]; DHX36 (BioGRID) [PMID 28431233]; EIF2AK2 (BioGRID) [PMID 28431233]; EPRS1 (BioGRID) [PMID 28431233]; ERAL1 (BioGRID) [PMID 28431233]; ESRP1 (BioGRID) [PMID 28431233]; FAM98A (BioGRID) [PMID 28431233]; FAM98B (BioGRID) [PMID 28431233]; FUS (BioGRID) [PMID 28431233]; HNRNPA0 (BioGRID) [PMID 28431233]; HNRNPA1 (BioGRID) [PMID 28431233]; HNRNPA2B1 (BioGRID) [PMID 28431233]; HNRNPA3 (BioGRID) [PMID 28431233]; HNRNPF (BioGRID) [PMID 28431233]; HNRNPH1 (BioGRID) [PMID 28431233]; HNRNPH2 (BioGRID) [PMID 28431233]; HNRNPH3 (BioGRID) [PMID 28431233]; HNRNPK (BioGRID) [PMID 28431233].
MIR138-1 interacts with HNRNPL (BioGRID) [PMID 28431233]; HNRNPM (BioGRID) [PMID 28431233]; HNRNPR (BioGRID) [PMID 28431233]; IARS1 (BioGRID) [PMID 28431233]; IGF2BP1 (BioGRID) [PMID 28431233]; IGF2BP2 (BioGRID) [PMID 28431233]; IGF2BP3 (BioGRID) [PMID 28431233]; KARS1 (BioGRID) [PMID 28431233]; LARP7 (BioGRID) [PMID 28431233]; LIN28A (BioGRID) [PMID 28431233]; LRPPRC (BioGRID) [PMID 28431233]; MARS1 (BioGRID) [PMID 28431233]; MATR3 (BioGRID) [PMID 28431233]; NONO (BioGRID) [PMID 28431233]; NUDT16L1 (BioGRID) [PMID 28431233]; NUDT21 (BioGRID) [PMID 28431233]; PDCD11 (BioGRID) [PMID 28431233]; PRMT1 (BioGRID) [PMID 28431233]; PTBP1 (BioGRID) [PMID 28431233]; PTBP3 (BioGRID) [PMID 28431233]; PUM1 (BioGRID) [PMID 28431233]; QARS1 (BioGRID) [PMID 28431233]; RARS1 (BioGRID) [PMID 28431233]; RBM14 (BioGRID) [PMID 28431233]; RBM14-RBM4 (BioGRID) [PMID 28431233].
MIR138-1 interacts with RBM4 (BioGRID) [PMID 28431233]; RTCB (BioGRID) [PMID 28431233]; SF3B1 (BioGRID) [PMID 28431233]; SF3B2 (BioGRID) [PMID 28431233]; SF3B3 (BioGRID) [PMID 28431233]; SF3B4 (BioGRID) [PMID 28431233]; SFPQ (BioGRID) [PMID 28431233]; SPOUT1 (BioGRID) [PMID 28431233]; STRBP (BioGRID) [PMID 28431233]; SYNCRIP (BioGRID) [PMID 28431233]; TAF15 (BioGRID) [PMID 28431233]; TENT2 (BioGRID) [PMID 28431233]; TRA2A (BioGRID) [PMID 28431233]; TRA2B (BioGRID) [PMID 28431233]; U2SURP (BioGRID) [PMID 28431233]; UPF1 (BioGRID) [PMID 28431233]; UTP20 (BioGRID) [PMID 28431233]; YBX1 (BioGRID) [PMID 28431233]; YBX3 (BioGRID) [PMID 28431233].